Gene set: Adenocarcinoma of rectum
Species: Homo sapiens
Database: Enrichr library DisGeNET
Set type: genes associated with a disease
Resource: https://www.disgenet.org

Genes (38):
- ABCC4 (ATP binding cassette subfamily C member 4 (PEL blood group))
- APC (APC regulator of Wnt signaling pathway)
- BCL2 (BCL2 apoptosis regulator)
- CDKN1A (cyclin dependent kinase inhibitor 1A)
- CEACAM3 (CEA cell adhesion molecule 3)
- CEACAM5 (CEA cell adhesion molecule 5)
- CEACAM7 (CEA cell adhesion molecule 7)
- DCC (DCC netrin 1 receptor)
- DPYD (dihydropyrimidine dehydrogenase)
- EDA (ectodysplasin A)
- EGFR (epidermal growth factor receptor)
- ENTPD1 (ectonucleoside triphosphate diphosphohydrolase 1)
- FN1 (fibronectin 1)
- FOXP3 (forkhead box P3)
- H2AX (H2A.X variant histone)
- HIF1A (hypoxia inducible factor 1 subunit alpha)
- HTC2 (hypertrichosis 2 (generalized, congenital))
- KRAS (KRas proto-oncogene, GTPase)
- KRT20 (keratin 20)
- MIB1 (MIB E3 ubiquitin protein ligase 1)
- MKI67 (marker of proliferation Ki-67)
- MMP11 (matrix metallopeptidase 11)
- MSH2 (mutS homolog 2)
- MYC (MYC proto-oncogene, bHLH transcription factor)
- MYD88 (MYD88 innate immune signal transduction adaptor)
- NRAS (NRAS proto-oncogene, GTPase)
- NT5E (5'-nucleotidase ecto)
- PPME1 (protein phosphatase methylesterase 1)
- PPP1R2C (PPP1R2 family member C)
- PSG2 (pregnancy specific beta-1-glycoprotein 2)
- RAPH1 (Ras association (RalGDS/AF-6) and pleckstrin homology domains 1)
- SERPINE1 (serpin family E member 1)
- SETD2 (SET domain containing 2, histone lysine methyltransferase)
- SLC12A9 (solute carrier family 12 member 9)
- TNNI3 (troponin I3, cardiac type)
- TP53 (tumor protein p53)
- TP53BP1 (tumor protein p53 binding protein 1)
- TYMS (thymidylate synthetase)
